# tRNA acetylation

Organism: Caenorhabditis elegans
Source: Gene Ontology annotations
Aspect: biological process
Evidence codes: IBA biological aspect of ancestor; IEA electronic annotation

The modification of tRNA structure by addition of an acetyl group to tRNA. An acetyl group is CH3CO-, derived from acetic [ethanoic] acid.

Genes annotated directly (1):
- nath-10 (RNA cytidine acetyltransferase): involved in, IBA; IEA

Identifier: GO:0051391
Parent terms: is a tRNA modification; is a RNA acetylation
